Organism: Homo sapiens
Source: Enrichr library DisGeNET
Set type: genes associated with a disease
Resource: https://www.disgenet.org

Genes (40):
- SYNPR-AS1 (SYNPR antisense RNA 1)
- SYNPR (synaptoporin)
- WT1 (WT1 transcription factor)
- PCDHA9 (protocadherin alpha 9)
- CAMK2G (calcium/calmodulin dependent protein kinase II gamma)
- TBX5 (T-box transcription factor 5)
- S100B (S100 calcium binding protein B)
- FXN (frataxin)
- TNNT2 (troponin T2, cardiac type)
- CCDC22 (CCC complex scaffolding subunit CCDC22)
- CAMK4 (calcium/calmodulin dependent protein kinase IV)
- PCDHA13 (protocadherin alpha 13)
- NKX2-5 (NK2 homeobox 5)
- MGAT4A (alpha-1,3-mannosyl-glycoprotein 4-beta-N-acetylglucosaminyltransferase A)
- WASHC5 (WASH complex subunit 5)
- LBX1 (ladybird homeobox 1)
- NOTCH1 (notch receptor 1)
- HAND1 (heart and neural crest derivatives expressed 1)
- MYH7B (myosin heavy chain 7B)
- ADRB1 (adrenoceptor beta 1)
- MYH6 (myosin heavy chain 6)
- PROX1 (prospero homeobox 1)
- FOXP1 (forkhead box P1)
- ARHGAP31 (Rho GTPase activating protein 31)
- PKD1L2 (polycystin 1 like 2 (gene/pseudogene))
- NR2F2 (nuclear receptor subfamily 2 group F member 2)
- TBX2 (T-box transcription factor 2)
- ADCY5 (adenylate cyclase 5)
- GJA1 (gap junction protein alpha 1)
- FOXF1 (forkhead box F1)
- DTNA (dystrobrevin alpha)
- JAM3 (junctional adhesion molecule 3)
- PLN (phospholamban)
- SAP130 (Sin3A associated protein 130)
- APOE (apolipoprotein E)
- FOXL1 (forkhead box L1)
- EDN1 (endothelin 1)
- MCTP2 (multiple C2 and transmembrane domain containing 2)
- ETS1 (ETS proto-oncogene 1, transcription factor)
- FOXC2 (forkhead box C2)

Gene set: Hypoplastic Left Heart Syndrome
